# testis (part 10 of 12)

Organism: Mus musculus
Source: Alliance of Genome Resources curated wild-type expression
Aspect: anatomical structure

Genes expressed here, continued:
- Pou3f4: (TS23, RNA in situ)
- Ptprs: (TS28, knock-in reporter) PMID:24194600
- Rai1: (TS28, knock-in reporter) PMID:17517686; (TS23, RNA in situ)
- Atp8a1: (TS28, RT-PCR)
- Olr1: (TS28, RT-PCR) PMID:18474940
- Mir16-1: (TS28, RT-PCR) PMID:24982181
- Lyn: (TS28, knock-in reporter) PMID:24194600; (TS28, RT-PCR)
- Ott: (TS28, RT-PCR) PMID:8842733; (TS26, RT-PCR) PMID:8842733; 1 more
- Diaph1: (TS28, RT-PCR) PMID:26272686
- Polk: (TS27, RT-PCR) PMID:11733032; (TS28, RT-PCR) PMID:11733032; 1 more
- Gdf15: (TS28, knock-in reporter) PMID:24194600
- Fmr1: (TS28, RT-PCR) PMID:19362146; (TS28, northern) PMID:19362146
- Dbil5: (TS28, RT-PCR) PMID:15546883
- Mrps27: (TS28, RT-PCR) PMID:32987154; (TS23, RNA in situ) PMID:21267068
- Alg11: (TS28, knock-in reporter) PMID:24194600
- Napb: (TS21, RNA in situ)
- D11Pas73: (TS28, RT-PCR) PMID:12383505
- Prpf3: (TS28, knock-in reporter) PMID:24194600
- Ocstamp: (TS28, knock-in reporter) PMID:24194600
- Mad2l2 (MAD2 mitotic arrest deficient-like 2): (TS28, northern) PMID:23463509; (TS28, western) PMID:23463509; 2 more
- Tex2 (testis expressed gene 2): (TS28, knock-in reporter) PMID:24194600; (TS23, RNA in situ) PMID:21267068
- mt-Nd3: (TS28, RT-PCR)
- H2-M3: (TS28, RT-PCR) PMID:18416856
- Alpk3: (TS28, knock-in reporter) PMID:24194600
- Ifi204: (TS28, knock-in reporter) PMID:24194600
- Tpcn1: (TS28, northern) PMID:19557428; (TS28, knock-in reporter) PMID:24194600; 1 more
- Igsf21: (TS28, western) PMID:28864826
- Trim30a: (TS23, RNA in situ)
- Prpf18: (TS28, knock-in reporter) PMID:24194600
- Rims2: (TS28, RT-PCR) PMID:17332066; (TS24, RT-PCR) PMID:17332066; 2 more
- Ywhab: (TS20, RNA in situ)
- Bmi1: (TS28, knock-in reporter) PMID:24194600; (TS23, RNA in situ); 1 more
- Dnaja4: (TS28, knock-in reporter) PMID:24194600
- Gtsf1l (gametocyte specific factor 1-like): (TS21, RT-PCR) PMID:26930067; (TS28, RT-PCR) PMID:26930067; 4 more
- Met: (TS28, RT-PCR) PMID:24982181; (TS28, RT-PCR) PMID:22154806; 6 more
- Tex29 (testis expressed 29): (TS28, knock-in reporter) PMID:24194600
- Dytn: (TS28, RT-PCR) PMID:17233888
- Serpinb2: (TS28, knock-in reporter) PMID:24194600; (TS28, RT-PCR) PMID:8902998
- Mtss2 (MTSS I-BAR domain containing 2): (TS28, northern) PMID:18413296; (TS28, RNA in situ) PMID:18413296
- Adcy7: (TS22, RNA in situ) PMID:16615126; (TS28, RT-PCR); 1 more
- Clp1: (TS20, RNA in situ) PMID:19334288; (TS20, RNA in situ)
- Socs1: (TS28, knock-in reporter) PMID:24194600
- Foxa1: (TS23, RNA in situ)
- Fhl2: (TS23, RNA in situ)
- Eif4ebp3 (eukaryotic translation initiation factor 4E binding protein 3): (TS28, knock-in reporter) PMID:24194600
- Lamp1: (TS28, RT-PCR) PMID:31059511
- Pafah1b1: (TS28, western) PMID:13129914; (TS28, western) PMID:11163260; 2 more
- Snrnp25: (TS28, RT-PCR) PMID:17332066; (TS24, RT-PCR) PMID:17332066; 2 more
- Ccrl2: (TS28, RT-PCR)
- Ddx3x (DEAD box helicase 3, X-linked): (TS23, RT-PCR) PMID:16728723; (TS20, RT-PCR) PMID:16728723; 5 more
- Rnaseh2c: (TS28, immunohistochemistry) PMID:22579044
- Nkx3-2: (TS23, RNA in situ)
- Pknox2 (Pbx/knotted 1 homeobox 2): (TS28, northern) PMID:12412021
- Cops2 (COP9 signalosome subunit 2): (TS28, northern) PMID:10087198; (TS28, northern) PMID:15183309
- Fgf22 (fibroblast growth factor 22): (TS28, knock-in reporter) PMID:24194600
- Gsk3b: (TS28, western) PMID:20665729; (TS28, western) PMID:12065620; 2 more
- Mrps21: (TS28, RT-PCR) PMID:32987154
- Tet1 (tet methylcytosine dioxygenase 1): (TS21, RT-PCR) PMID:25142465
- Abhd15: (TS28, knock-in reporter) PMID:24194600
- 1110006E14Rik: (TS27, RT-PCR) PMID:23832304
- Nid2 (nidogen 2): (TS28, knock-in reporter) PMID:24194600; (TS20, RNA in situ); 2 more
- Mmp16: (TS28, knock-in reporter) PMID:24194600; (TS28, RT-PCR)
- Plvap: (TS28, knock-in reporter) PMID:34686326; (TS28, RT-PCR) PMID:34686326; 1 more
- Piwil4: (TS26, RT-PCR) PMID:18381894; (TS27, RT-PCR) PMID:18381894; 3 more
- Kif26b: (TS28, knock-in reporter) PMID:24194600
- Clec2i: (TS28, knock-in reporter) PMID:24194600
- Rft1: (TS28, knock-in reporter) PMID:24194600
- Ccr1l1: (TS28, RT-PCR)
- Ift22: (TS28, knock-in reporter) PMID:24194600
- Bicdl1: (TS28, knock-in reporter) PMID:24194600; (TS28, western) PMID:20360680
- Ppp1r16b: (TS28, northern) PMID:12638124
- Clk3: (TS28, northern) PMID:9307018
- Arl6ip1: (TS28, knock-in reporter) PMID:24194600
- Tslrn1: (TS27, RT-PCR) PMID:24048575; (TS28, RT-PCR) PMID:24048575; 2 more
- Dop1b: (TS28, RT-PCR) PMID:12466854
- Tnfrsf8: (TS28, RT-PCR)
- Retreg3: (TS28, northern) PMID:19838196
- 4930422N03Rik: (TS21, RT-PCR) PMID:22844512; (TS20, RNA in situ); 4 more
- Khdc1a: (TS20, RT-PCR) PMID:20668163; (TS24, RT-PCR) PMID:20668163; 3 more
- Actg1: (TS28, knock-in reporter) PMID:24194600
- Neurl1b: (TS28, northern) PMID:17003037
- Exosc8: (TS28, RT-PCR) PMID:37940010; (TS28, knock-in reporter) PMID:24194600
- Tceal8: (TS23, RNA in situ)
- Ankrd17: (TS28, RT-PCR) PMID:17431699
- Golga7: (TS28, knock-in reporter) PMID:24194600
- Vps13d: (TS28, knock-in reporter) PMID:24194600
- Hes6: (TS23, RNA in situ)
- Mmp14: (TS28, RT-PCR) PMID:28531375; (TS27, RT-PCR) PMID:12815621; 2 more
- Rnf128: (TS23, RNA in situ)
- Plag1: (TS28, northern) PMID:15606491; (TS23, RNA in situ); 1 more
- Pou6f1: (TS23, RNA in situ) PMID:21267068; (TS28, northern) PMID:8463278
- Ppp2r5a: (TS28, northern) PMID:15095873
- Eif4h: (TS28, RT-PCR) PMID:11003705; (TS28, knock-in reporter) PMID:24194600
- Tomm20: (TS24, immunohistochemistry) PMID:30951587
- Ctnnbip1: (TS23, RNA in situ); (TS28, knock-in reporter) PMID:24194600
- Slc22a30 (solute carrier family 22, member 30): (TS28, RT-PCR) PMID:19417012
- Aldh1a7: (TS20, RT-PCR) PMID:19618468
- Mir6236: (TS22, RT-PCR) PMID:41255714; (TS20, RT-PCR) PMID:41255714
- Parp16: (TS28, knock-in reporter) PMID:24194600
- Shbg: (TS28, RT-PCR) PMID:17130239
- Nit1: (TS28, western) PMID:16864578
- Mrps9: (TS28, RT-PCR) PMID:32987154
- Foxg1: (TS28, northern) PMID:7959731; (TS28, RT-PCR) PMID:24982181; 1 more
- Ets1 (Ets proto-oncogene 1, transcription factor): (TS23, RNA in situ)
- Tob2: (TS28, northern) PMID:10940559
- Dctn2: (TS28, knock-in reporter) PMID:24194600
- Mro: (TS22, RT-PCR) PMID:15533830; (TS22, RT-PCR) PMID:22496664; 2 more
- Adcy4 (adenylate cyclase 4): (TS28, RT-PCR)
- Gpr3: (TS28, RT-PCR)
- Hivep3: (TS23, RNA in situ)
- Xpo1: (TS28, RT-PCR) PMID:26399853
- Zfp39: (TS23, RNA in situ)
- Mageb16 (MAGE family member B16): (TS26, RT-PCR); (TS22, RT-PCR); 1 more
- Pdpn: (TS28, knock-in reporter) PMID:24194600
- Tspyl1: (TS28, RT-PCR) PMID:9730615; (TS28, northern) PMID:9730615
- Mbnl3 (muscleblind like splicing factor 3): (TS28, northern) PMID:12915312; (TS23, RNA in situ)
- Sell: (TS28, knock-in reporter) PMID:24194600
- Snrk: (TS28, RT-PCR) PMID:12234663
- Septin7 (septin 7): (TS28, RT-PCR) PMID:22575789
- Rint1: (TS28, knock-in reporter) PMID:24194600
- Hic1: (TS23, RNA in situ); (TS20, RT-PCR) PMID:16844427; 1 more
- Appl1: (TS28, western) PMID:20665729
- Ca9: (TS28, immunohistochemistry) PMID:15385577; (TS28, western) PMID:15385577
- Rin3: (TS28, knock-in reporter) PMID:24194600
- Prkcz: (TS24, RNA in situ) PMID:16931174; (TS28, RT-PCR)
- Osm: (TS21, RT-PCR) PMID:9462516; (TS28, knock-in reporter) PMID:24194600; 3 more
- Hpcal4: (TS28, knock-in reporter) PMID:24194600
- Actr3: (TS28, northern) PMID:18035060
- A4galt: (TS28, knock-in reporter) PMID:24194600
- Bhmt: (TS28, knock-in reporter) PMID:24194600
- Gabpa (GA repeat binding protein, alpha): (TS28, RT-PCR) PMID:12466854; (TS28, RT-PCR) PMID:15656975; 4 more
- Htr2b: (TS28, RT-PCR) PMID:1426253; (TS28, RT-PCR)
- H2bc1: (TS28, western) PMID:24506885; (TS28, RT-PCR) PMID:24506885
- Tfap2d: (TS23, RNA in situ)
- Zfp57: (TS23, RNA in situ); (TS28, northern) PMID:18854139; 1 more
- Zfx: (TS23, RNA in situ); (TS21, northern) PMID:2480529; 5 more
- Rab24: (TS28, knock-in reporter) PMID:24194600
- Hes1: (TS23, RT-PCR) PMID:32274496; (TS21, RT-PCR) PMID:32274496; 2 more
- Sox18: (TS28, knock-in reporter) PMID:24194600; (TS23, RNA in situ)
- Rhbdl3: (TS28, knock-in reporter) PMID:24194600
- Col6a2: (TS28, knock-in reporter) PMID:24194600; (TS28, RT-PCR) PMID:12466854
- L1td1: (TS21, RT-PCR) PMID:25142465; (TS21, RNA in situ) PMID:21148109
- Fanca: (TS28, western) PMID:11918676; (TS24, RT-PCR) PMID:10951504; 4 more
- Stam2: (TS28, RT-PCR) PMID:26391954; (TS26, knock-in reporter) PMID:22143071; 6 more
- Adgrg7: (TS28, knock-in reporter) PMID:24194600
- Gdap2 (ganglioside-induced differentiation-associated-protein 2): (TS28, northern) PMID:10217254
- Cirsr: (TS23, RNA in situ)
- Ncoa3: (TS28, knock-in reporter) PMID:24194600; (TS23, RNA in situ)
- Mir135a-1: (TS21, RT-PCR) PMID:23946534
- Hey2: (TS23, RNA in situ); (TS28, northern) PMID:10860664
- Slc10a4 (solute carrier family 10 (sodium/bile acid cotransporter family), member 4): (TS28, knock-in reporter) PMID:24194600
- Gli3: (TS28, RT-PCR) PMID:16958114; (TS22, RNA in situ) PMID:8150204; 6 more
- Rbm42: (TS28, northern) PMID:19170760
- Tbc1d1: (TS28, knock-in reporter) PMID:24194600
- Adamts10 (ADAM metallopeptidase with thrombospondin type 1 motif 10): (TS28, RT-PCR) PMID:15112104; (TS23, RNA in situ) PMID:15355968; 1 more
- Gdf11: (TS28, knock-in reporter) PMID:24194600
- Pou5f1: (TS20, RNA in situ) PMID:14684992; (TS20, RNA in situ) PMID:14550793; 53 more
- Pcp4: (TS28, RT-PCR) PMID:12466854
- Rrm1: (TS28, knock-in reporter) PMID:24194600
- Mgl2 (macrophage galactose N-acetyl-galactosamine specific lectin 2): (TS28, knock-in reporter) PMID:24194600; (TS28, RT-PCR) PMID:12016228
- Tnfrsf11b: (TS28, northern) PMID:9108485
- Rufy3: (TS21, RNA in situ); (TS28, knock-in reporter) PMID:24194600
- Dmrtc1c2: (TS21, RNA in situ); (TS22, RNA in situ); 2 more
- Golga3: (TS28, knock-in reporter) PMID:24194600
- Trim14: (TS23, RNA in situ)
- Syngr2: (TS28, northern) PMID:9760194
- Bmp4: (TS28, knock-in reporter) PMID:24194600; (TS20, RT-PCR) PMID:20969841
- Hhipl1: (TS28, knock-in reporter) PMID:24194600
- BE135129: (TS28, RT-PCR) PMID:15112104
- Mos: (TS28, knock-in reporter) PMID:24194600
- Pde8a: (TS28, knock-in reporter) PMID:24194600; (TS23, RNA in situ); 1 more
- Aspa: (TS23, RNA in situ) PMID:21267068
- Prss12: (TS28, RT-PCR)
- Cers5: (TS28, knock-in reporter) PMID:24194600
- Daam1 (dishevelled associated activator of morphogenesis 1): (TS28, RT-PCR) PMID:26272686; (TS23, RNA in situ); 1 more
- Metrn: (TS28, northern) PMID:18059000; (TS28, northern) PMID:15085178
- Cpeb1: (TS21, RNA in situ)
- Snai2: (TS28, knock-in reporter) PMID:24194600; (TS23, RNA in situ)
- Osbpl9: (TS28, RT-PCR) PMID:12215260
- Timeless: (TS28, northern) PMID:9856465; (TS28, northern) PMID:10963667; 1 more
- Sele: (TS28, RT-PCR)
- Hoxd4: (TS28, RT-PCR); (TS20, RNA in situ) PMID:1363091; 3 more
- Mapk4: (TS28, western) PMID:20956558
- Vps52: (TS28, RT-PCR) PMID:15112104
- Mapk9: (TS23, RNA in situ); (TS28, western) PMID:16135819; 1 more
- Spats1: (TS28, knock-in reporter) PMID:24194600
- Usp17la: (TS28, RT-PCR)
- Phlda3: (TS28, northern) PMID:10594239
- Hgf: (TS23, immunohistochemistry) PMID:17170214; (TS28, RT-PCR); 7 more
- Cep97: (TS28, knock-in reporter) PMID:24194600
- Fcer1g: (TS28, knock-in reporter) PMID:24194600
- Kat2a: (TS28, northern) PMID:9742083; (TS23, RNA in situ)
- Dnmt3l (DNA methyltransferase 3-like): (TS21, RT-PCR) PMID:25142465; (TS21, RT-PCR) PMID:24576537; 30 more
- Cln5: (TS28, northern) PMID:15207259
- Zfp653: (TS23, RNA in situ)
- Kcne5: (TS20, RT-PCR) PMID:16844427
- Brap: (TS23, RNA in situ)
- Col11a2: (TS28, RT-PCR) PMID:15112104
- Ufd1: (TS28, RT-PCR) PMID:14614146
- Stk36: (TS28, northern) PMID:18600476; (TS28, northern) PMID:16958114; 1 more
- Cdc73: (TS28, immunohistochemistry) PMID:18212049; (TS28, RT-PCR) PMID:18212049; 1 more
- Bmyc: (TS23, RNA in situ)
- Glis1: (TS23, RNA in situ); (TS28, northern) PMID:12042312; 1 more
- Ebag9: (TS28, northern) PMID:11374862; (TS28, western) PMID:11374862
- Vdr: (TS23, RNA in situ)
- Syne3: (TS28, RT-PCR) PMID:22826121; (TS28, knock-in reporter) PMID:24194600
- Plat: (TS28, RT-PCR) PMID:12748967; (TS28, knock-in reporter) PMID:24194600
- Lrpap1: (TS28, northern) PMID:7514554; (TS23, RNA in situ)
- Klf9: (TS28, knock-in reporter) PMID:24194600
- Dph1: (TS28, northern) PMID:11527402; (TS22, RT-PCR) PMID:11527402
- Kif5c: (TS21, RNA in situ)
- Mns1: (TS28, RT-PCR)
- Magea2: (TS26, RT-PCR); (TS22, RT-PCR); 1 more
- Araf: (TS28, northern) PMID:10704835; (TS28, northern) PMID:1690378
- Meig1: (TS28, RT-PCR) PMID:20339383; (TS28, RT-PCR) PMID:12748967; 1 more
- Frs3: (TS28, RT-PCR) PMID:11335123
- Txnrd2 (thioredoxin reductase 2): (TS28, RT-PCR) PMID:14614146; (TS23, RNA in situ) PMID:21267068
- Zfhx4: (TS23, RNA in situ); (TS28, RT-PCR) PMID:10873665; 1 more
- Uqcrq: (TS28, knock-in reporter) PMID:24194600; (TS28, RT-PCR) PMID:16901643
- 1700102P08Rik: (TS28, RT-PCR) PMID:33602822; (TS28, immunohistochemistry) PMID:33602822; 1 more
- Zfp365 (zinc finger protein 365): (TS28, RT-PCR) PMID:16617106
- Rarg: (TS28, RT-PCR) PMID:34686326
- Rhox4b: (TS23, RNA in situ)
- Rac3: (TS23, RNA in situ)
- Mta3: (TS23, RNA in situ)
- Amph (amphiphysin): (TS28, RT-PCR) PMID:22154806
- Col3a1: (TS21, RNA in situ); (TS21, RNA in situ) PMID:19334288; 1 more
- Npy1r: (TS28, northern) PMID:8530415
- Aldh3a1: (TS28, knock-in reporter) PMID:24194600
- Smo: (TS28, northern) PMID:16958114; (TS23, RNA in situ)
- Vezf1: (TS28, northern) PMID:9986727; (TS23, RNA in situ)
- Kitl: (TS21, RNA in situ) PMID:1714375; (TS28, RT-PCR) PMID:11599050; 3 more
- Agr2: (TS28, northern) PMID:9790916
- Ccdc116: (TS28, knock-in reporter) PMID:24194600
- Hdlbp: (TS21, RNA in situ)
- Klhl4: (TS21, RNA in situ)
- Sirpa: (TS28, knock-in reporter) PMID:24194600
- Pml: (TS28, RT-PCR); (TS23, RNA in situ); 1 more
- Tbc1d4: (TS28, knock-in reporter) PMID:24194600; (TS28, northern) PMID:11829485
- Trdmt1: (TS28, RNase protection) PMID:9425235; (TS28, knock-in reporter) PMID:24194600; 1 more
- Copb2: (TS23, RNA in situ) PMID:21267068
- Btg3: (TS28, northern) PMID:9632145; (TS22, RNA in situ) PMID:12466854; 1 more
- Clns1a: (TS28, northern) PMID:9073507
- Ncf4: (TS28, knock-in reporter) PMID:24194600
- Armcx2: (TS22, RNA in situ) PMID:15759267; (TS21, RNA in situ) PMID:15759267; 6 more
- Camk1g (calcium/calmodulin-dependent protein kinase I gamma): (TS28, northern) PMID:12637513
- Mtcp1: (TS28, RT-PCR)
- Ticam2 (TIR domain containing adaptor molecule 2): (TS23, RNA in situ)
- Mrtfb: (TS28, northern) PMID:12397177
- Kif3c: (TS28, knock-in reporter) PMID:24194600
- Clca2: (TS28, RT-PCR) PMID:19210762; (TS28, RT-PCR)
- Commd9: (TS28, knock-in reporter) PMID:24194600
- Dmp1: (TS28, knock-in reporter) PMID:24194600
- Nat10: (TS23, RNA in situ) PMID:21267068
- Serf2: (TS28, knock-in reporter) PMID:24194600
- Wnt2b (wingless-type MMTV integration siteWNT): (TS28, knock-in reporter) PMID:24194600; (TS23, RNA in situ)
- Otulin: (TS28, western) PMID:27523608
- Pde3a: (TS21, RT-PCR) PMID:25142465
- Dhx16: (TS28, knock-in reporter) PMID:24194600
- Dnajb12: (TS28, knock-in reporter) PMID:24194600
- Gnb1l: (TS28, RT-PCR) PMID:11709542; (TS28, RT-PCR) PMID:14614146; 2 more
- Kcnj12: (TS28, RT-PCR)
- Ltbp2: (TS28, knock-in reporter) PMID:24194600
- Fosb: (TS23, RNA in situ)
- Dbf4: (TS28, knock-in reporter) PMID:24194600
- Rbm4b: (TS28, knock-in reporter) PMID:24194600
- Acot4: (TS28, knock-in reporter) PMID:24194600
- Jtb: (TS28, knock-in reporter) PMID:24194600
- Cbln4: (TS20, RNA in situ); (TS20, RNA in situ) PMID:19334288; 6 more
- Mst1r (macrophage stimulating 1 receptor (c-met-related tyrosine kinase)): (TS28, northern) PMID:8545120
- Efna2: (TS28, knock-in reporter) PMID:24194600
- Cdx4: (TS23, RNA in situ)
- Cul5: (TS28, knock-in reporter) PMID:24194600
- Insm2: (TS28, northern) PMID:21343251
- Lamb3: (TS28, knock-in reporter) PMID:24194600; (TS28, RT-PCR)
- Ing1: (TS28, northern) PMID:10542254; (TS23, RNA in situ)
- Tgfbr3: (TS20, immunohistochemistry) PMID:18236212; (TS27, RT-PCR) PMID:18236212; 3 more
- Apoa1: (TS28, RT-PCR) PMID:15265030
- Ep400: (TS28, knock-in reporter) PMID:24194600
- Slc9a1 (solute carrier family 9 (sodium/hydrogen exchanger), member 1): (TS28, RT-PCR) PMID:21574244
- Slc3a2: (TS28, western) PMID:21711689; (TS28, knock-in reporter) PMID:21711689; 1 more
- Rpgrip1l: (TS23, RT-PCR) PMID:20969841; (TS21, RT-PCR) PMID:20969841; 1 more
- Casz1: (TS28, knock-in reporter) PMID:24194600; (TS23, RNA in situ)
- Mex3c: (TS23, RNA in situ)
- Lca5: (TS28, RT-PCR) PMID:12466854
- Zcchc12: (TS28, northern) PMID:18160706
- Gpx1: (TS28, knock-in reporter) PMID:24194600
- Pcyt1b: (TS28, northern) PMID:12842190; (TS28, RT-PCR) PMID:12842190
- Olfml3: (TS21, RNA in situ); (TS21, RNA in situ) PMID:19334288
- Dpf1: (TS23, RNA in situ); (TS28, knock-in reporter) PMID:24194600
- Pfpl (pore forming protein-like): (TS28, northern) PMID:10885754
- Hmgn2: (TS23, RNA in situ)
- Podn: (TS28, knock-in reporter) PMID:24194600
- Tlx1: (TS23, RNA in situ)
- Foxp4: (TS28, northern) PMID:14516685; (TS28, northern) PMID:12818433
- Tgfb1: (TS20, RT-PCR) PMID:11599050; (TS28, RT-PCR) PMID:11599050; 4 more
- Mrps22 (mitochondrial ribosomal protein S22): (TS28, RT-PCR) PMID:32987154; (TS28, RT-PCR) PMID:32376682; 1 more
- Mycl (Mycl proto-oncogene, bHLH transcription factor): (TS23, RNA in situ)
- Foxd4: (TS23, RNA in situ)
- Riiad1: (TS28, knock-in reporter) PMID:24194600
- Rbm34: (TS28, knock-in reporter) PMID:24194600
- Zfp444: (TS28, RT-PCR) PMID:26025256
- Psd (pleckstrin and Sec7 domain containing): (TS28, RT-PCR) PMID:16707115
- Gnao1: (TS28, knock-in reporter) PMID:24194600; (TS23, RNA in situ)
- Tgfb3: (TS28, northern) PMID:2069871; (TS28, northern) PMID:2375595
- Erc1: (TS28, knock-in reporter) PMID:24194600
- Inf2: (TS28, knock-in reporter) PMID:24194600
- Tmem100 (transmembrane protein 100): (TS21, RNA in situ); (TS21, RNA in situ) PMID:19334288; 3 more
- Etv5: (TS28, RT-PCR) PMID:34686326; (TS21, RT-PCR) PMID:19864314; 3 more
- Aff3: (TS21, RNA in situ); (TS23, RNA in situ)
- Aoah: (TS24, RNA in situ)
- Chrna2: (TS28, RT-PCR)
- Arf1: (TS28, knock-in reporter) PMID:24194600; (TS23, RNA in situ)
- Ttll6: (TS28, knock-in reporter) PMID:24194600
- Zfp410: (TS23, RNA in situ)
- Fhod3: (TS28, RT-PCR) PMID:26272686
- Tha1: (TS28, RT-PCR) PMID:15757516
- Tbpl2: (TS22, RT-PCR) PMID:16412700; (TS27, RT-PCR) PMID:16412700; 4 more
- Atp2a2: (TS28, knock-in reporter) PMID:24194600
- Malrd1 (MAM and LDL receptor class A domain containing 1): (TS28, RT-PCR) PMID:23747249
- Dnah7c: (TS28, western) PMID:24421334
- Mir219a-1: (TS28, RT-PCR) PMID:17597072
- 1700008N11Rik: (TS27, RT-PCR) PMID:24048575; (TS28, RT-PCR) PMID:24048575; 2 more
- Ripply3: (TS22, RNA in situ) PMID:12466854
- Nbea: (TS28, RT-PCR) PMID:15071111
- Notch3: (TS28, RT-PCR); (TS28, knock-in reporter) PMID:24194600; 2 more
- Meioc: (TS28, RT-PCR) PMID:29087293; (TS28, RT-PCR) PMID:26742488; 6 more
- Mme: (TS28, RT-PCR)
- Fgf10: (TS28, knock-in reporter) PMID:24194600; (TS28, northern) PMID:9332392
- Pofut2: (TS22, RNA in situ) PMID:12466854; (TS28, RT-PCR) PMID:12466854
- Gpc4: (TS23, RNA in situ) PMID:21267068
- Uqcrb: (TS28, knock-in reporter) PMID:24194600
- Siae (sialic acid acetylesterase): (TS28, northern) PMID:8662838
- Cyp11b1: (TS28, RT-PCR) PMID:17890294; (TS22, RT-PCR) PMID:17890294; 3 more
- Desi2: (TS28, western) PMID:23567336
- Asah2 (N-acylsphingosine amidohydrolase 2): (TS28, northern) PMID:14557071
- Trib3: (TS23, RNA in situ)
- Sema5b: (TS23, RNA in situ)
- Cxcr4 (C-X-C motif chemokine receptor 4): (TS28, northern) PMID:16940167
- Rlbp1: (TS28, knock-in reporter) PMID:24194600
- Gsx1: (TS23, RNA in situ); (TS28, RT-PCR)
- Rpsa: (TS23, RNA in situ); (TS28, RT-PCR)
- Wnt10a: (TS28, knock-in reporter) PMID:24194600; (TS28, northern) PMID:8875992
- Tmem14a: (TS28, knock-in reporter) PMID:24194600
- Stmn1: (TS23, RNA in situ)
- Rhobtb2: (TS28, northern) PMID:12426103
- Zfp24: (TS28, northern) PMID:10542327; (TS23, RNA in situ)
- Unc119 (unc-119 lipid binding chaperone): (TS28, knock-in reporter) PMID:24194600
- Ms4a1 (membrane-spanning 4-domains, subfamily A, member 1): (TS28, RT-PCR)
- Arhgef18: (TS28, northern) PMID:12799088
- Csf1r: (TS23, RNA in situ); (TS28, RT-PCR) PMID:20504948
- Mir431 (microRNA 431): (TS28, RT-PCR) PMID:29337408
- Gnmt: (TS28, RT-PCR) PMID:15939374; (TS28, RT-PCR) PMID:12748967
- Cdk4 (cyclin dependent kinase 4): (TS28, RT-PCR) PMID:24982181
- Tut7 (terminal uridylyl transferase 7): (TS23, RNA in situ)
- Rnf133: (TS28, knock-in reporter) PMID:24194600
- Gtf2b: (TS23, RNA in situ) PMID:21267068
- Fkbp5: (TS28, knock-in reporter) PMID:24194600; (TS28, RT-PCR)
- Atp6v0b: (TS28, northern) PMID:11441017
- Akap10: (TS23, RNA in situ); (TS28, northern) PMID:9326583; 1 more
- Mbtps2: (TS24, RT-PCR) PMID:19638226; (TS28, RT-PCR) PMID:19638226
- Gpr155 (G protein-coupled receptor 155): (TS28, RT-PCR) PMID:20537985
- Tyw1: (TS28, knock-in reporter) PMID:24194600
- Rtn1: (TS28, knock-in reporter) PMID:24194600
- Taf5l: (TS23, RNA in situ)
- Sncb: (TS28, knock-in reporter) PMID:24194600
- Gorasp2 (golgi reassembly stacking protein 2): (TS23, RT-PCR) PMID:24048575; (TS28, RT-PCR) PMID:24048575; 2 more
- Naip3: (TS28, RT-PCR) PMID:11030753
- Padi6: (TS28, RT-PCR) PMID:20659469; (TS28, knock-in reporter) PMID:24194600
- Stc1: (TS23, RNA in situ) PMID:21267068; (TS25, immunohistochemistry) PMID:11146507; 6 more
- Mrpl43 (mitochondrial ribosomal protein L43): (TS28, RT-PCR) PMID:32987154
- Bmx: (TS28, RT-PCR) PMID:9373244; (TS28, northern) PMID:9323053
- Slc20a1: (TS23, RNA in situ)
- Septin12: (TS28, RT-PCR) PMID:22575789
- Maged2: (TS26, RT-PCR); (TS22, RT-PCR); 1 more
- Trpm5: (TS23, RNA in situ)
- Cd5l: (TS28, knock-in reporter) PMID:24194600
- Exosc2: (TS28, RT-PCR) PMID:37940010
- Pom121: (TS28, knock-in reporter) PMID:24194600
- Rbpjl: (TS28, knock-in reporter) PMID:24194600; (TS23, RNA in situ)
- Tdp2: (TS28, northern) PMID:10764746
- Bckdk: (TS28, RT-PCR) PMID:9611264
- Tmem248: (TS28, knock-in reporter) PMID:24194600
- Nudt16l2: (TS28, RT-PCR) PMID:15939374
- Mcm10: (TS28, RT-PCR) PMID:21693137
- F7: (TS28, knock-in reporter) PMID:24194600; (TS28, RT-PCR)
- Ubr4: (TS28, knock-in reporter) PMID:24194600
- Polr3k: (TS23, RNA in situ)
- Il12rb1: (TS28, knock-in reporter) PMID:24194600
- Elmo2: (TS28, RT-PCR) PMID:31521773
- Nlrp14: (TS28, RT-PCR) PMID:15590904; (TS28, western) PMID:15590904
- Frrs1l: (TS28, knock-in reporter) PMID:24194600
- Isl1: (TS23, RNA in situ)
- Matcap2: (TS28, knock-in reporter) PMID:24194600
- Dmrtc1a: (TS21, RT-PCR) PMID:16488114; (TS28, RT-PCR) PMID:16488114
- Ltbr (lymphotoxin B receptor): (TS28, RT-PCR); (TS28, northern) PMID:8586432
- Efna1: (TS21, RNA in situ)
- Ubqln4: (TS28, northern) PMID:11162551; (TS28, northern) PMID:20940304; 1 more
- Kpna4 (karyopherin subunit alpha 4): (TS28, western) PMID:17654710; (TS23, western) PMID:17654710; 1 more
- Rimoc1: (TS28, knock-in reporter) PMID:24194600
- C1qtnf9: (TS28, RT-PCR) PMID:18787108
- Mrpl21: (TS28, RT-PCR) PMID:32987154
- Mc4r: (TS20, RT-PCR) PMID:37127675; (TS28, RT-PCR) PMID:37127675
- Tead3: (TS28, northern) PMID:9169843; (TS28, northern) PMID:8920920; 1 more
- Fbxw7as1: (TS28, northern) PMID:16293765
- Gtf2h1: (TS23, RNA in situ)
- Ebf4: (TS23, RNA in situ)
- Crym: (TS28, knock-in reporter) PMID:24194600
- Cenph: (TS28, RT-PCR) PMID:10488063
- Fam246a: (TS28, RT-PCR) PMID:32668405
- Ddx1: (TS28, knock-in reporter) PMID:24194600
- Tpsab1 (tryptase alpha/beta 1): (TS28, RT-PCR); (TS28, RT-PCR) PMID:14583634
- Asgr1: (TS28, RT-PCR) PMID:15939374
- Siah2: (TS28, northern) PMID:8404535
- Mapk15: (TS28, knock-in reporter) PMID:24194600
- Trp63: (TS22, immunohistochemistry) PMID:12951416; (TS24, immunohistochemistry) PMID:12951416; 14 more
- Nfe2l2: (TS28, northern) PMID:8943040
- Ubxn7: (TS28, knock-in reporter) PMID:24194600
- Acly (ATP citrate lyase): (TS28, northern) PMID:14662765
- Nnat: (TS22, RT-PCR) PMID:20168089; (TS28, northern) PMID:7556909
- Ice2: (TS28, northern) PMID:11297529
- Srfbp1: (TS23, RNA in situ) PMID:21267068
- Ltf: (TS28, RT-PCR) PMID:15222482
- Gulp1: (TS21, RNA in situ)
- Cd53: (TS28, RT-PCR)
- Ppip5k2: (TS28, knock-in reporter) PMID:24194600
- Ube2g1: (TS28, knock-in reporter) PMID:24194600
- Tpgs2: (TS28, knock-in reporter) PMID:24194600
- Pds5b: (TS28, RT-PCR) PMID:17652350
- Top2b: (TS21, RNA in situ)
- Tspear: (TS28, RT-PCR) PMID:12466854
- Zbed4: (TS28, northern) PMID:21850176; (TS28, knock-in reporter) PMID:24194600
- Atat1: (TS28, RNA in situ) PMID:23275437; (TS28, RT-PCR) PMID:23720746
- Smurf1: (TS28, knock-in reporter) PMID:24194600; (TS23, RNA in situ)
- Rmdn2: (TS23, RNA in situ) PMID:21267068
- Exosc6: (TS28, RT-PCR) PMID:37940010
- Srf: (TS28, northern) PMID:9218459
- Col5a2: (TS20, RNA in situ)
- Cemip: (TS28, northern) PMID:11247670
- Saxo1os (stabilizer of axonemal microtubules 1, opposite strand): (TS23, RT-PCR) PMID:24048575; (TS27, RT-PCR) PMID:24048575; 2 more
- Jak3 (Janus kinase 3): (TS28, RT-PCR)
- Arhgef1: (TS28, western) PMID:27489999
- Aqp1: (TS28, knock-in reporter) PMID:24194600
- Tuba1b: (TS28, northern) PMID:3839797
- Rasgrp4: (TS28, RT-PCR) PMID:12817022
- Rbm38: (TS21, RT-PCR) PMID:25142465
- Hes2: (TS23, RNA in situ)
- Sirt6: (TS28, northern) PMID:15795229; (TS28, western) PMID:15795229
- Ywhaz: (TS28, RT-PCR)
- Dcp2: (TS28, western) PMID:29912646; (TS28, western) PMID:21070968
- Timp2: (TS23, western) PMID:12815621; (TS28, western) PMID:12815621; 14 more
- Chpt1: (TS28, knock-in reporter) PMID:24194600
- Dmtf1: (TS23, RNA in situ)
- Prkch: (TS28, RT-PCR); (TS28, knock-in reporter) PMID:24194600
- Adh7: (TS28, RNA in situ) PMID:8892527; (TS28, western) PMID:12808103
- Yy1: (TS24, RT-PCR) PMID:19638226; (TS28, immunohistochemistry) PMID:27612612; 3 more
- Helq: (TS28, western) PMID:40542648
- Trim2: (TS23, RNA in situ)
- Gjc1: (TS25, RT-PCR) PMID:15255617; (TS28, knock-in reporter) PMID:24194600
- Mirc5: (TS22, RT-PCR) PMID:21844366; (TS21, RT-PCR) PMID:21844366; 1 more
- Spatc1l: (TS22, RNA in situ) PMID:12466854; (TS28, RT-PCR) PMID:12466854
- Sphk1: (TS28, northern) PMID:10751414
- Mrpl38: (TS28, RT-PCR) PMID:32987154
- Srsf2: (TS28, northern) PMID:11101696
- Ppm1d: (TS28, RT-PCR) PMID:10756097
- Nek4: (TS28, northern) PMID:10393247
- Fxyd6: (TS23, RNA in situ)
- Dazl (deleted in azoospermia-like): (TS25, RT-PCR) PMID:11604102; (TS27, RT-PCR) PMID:11604102; 23 more
- Eno3: (TS28, RT-PCR)
- Chd4: (TS28, knock-in reporter) PMID:24194600; (TS23, RNA in situ)
- Mir344c: (TS28, RT-PCR) PMID:27034842
- Abtb2 (ankyrin repeat and BTB domain containing 2): (TS23, RNA in situ)
- Dusp13b: (TS28, knock-in reporter) PMID:24194600
- Dkkl1: (TS28, knock-in reporter) PMID:24194600; (TS28, northern) PMID:11024178; 1 more
- Sdc2: (TS28, knock-in reporter) PMID:24194600
- Zfp768: (TS23, RNA in situ)
- Smc3: (TS28, western) PMID:19345099
- Ccnb1ip1: (TS28, RT-PCR) PMID:17784788
- Pigo: (TS28, knock-in reporter) PMID:24194600
- Ric8a: (TS28, knock-in reporter) PMID:24194600; (TS28, RT-PCR) PMID:17431699
- St3gal3: (TS28, RT-PCR) PMID:10381338; (TS28, northern) PMID:9184827
- Grb7: (TS28, northern) PMID:1409582
- Abca14: (TS28, RT-PCR) PMID:15170222; (TS28, northern) PMID:15170222
- Tcof1: (TS28, northern) PMID:9299440
- H1f8: (TS26, RT-PCR) PMID:18184919; (TS23, RT-PCR) PMID:18184919
- Usp2: (TS28, western) PMID:14686789; (TS28, knock-in reporter) PMID:24194600; 1 more
- Gja3: (TS25, RT-PCR) PMID:15255617
- Sorcs3: (TS28, northern) PMID:24715575
- Mthfd2: (TS28, RT-PCR) PMID:24733394; (TS28, knock-in reporter) PMID:24194600
- Cst8: (TS20, RT-PCR) PMID:9826679; (TS21, RT-PCR) PMID:9826679; 6 more
- Nid1: (TS28, northern) PMID:12243745; (TS28, RT-PCR); 4 more
- Tent4a: (TS28, knock-in reporter) PMID:24194600
- Pmpca: (TS20, RNA in situ)
- Slc25a13: (TS20, RNA in situ); (TS20, RNA in situ) PMID:19334288
- Nbn: (TS28, northern) PMID:10915761; (TS28, northern) PMID:10640816
- Tmpo: (TS28, RT-PCR); (TS23, RNA in situ)
- Mid1: (TS23, RNA in situ); (TS28, RT-PCR) PMID:9342357
- Tlk2: (TS28, northern) PMID:10455159
- Galr1: (TS28, RT-PCR)
- Cfap69: (TS28, knock-in reporter) PMID:24194600
- Gata5: (TS28, knock-in reporter) PMID:24194600
- Phf14: (TS28, northern) PMID:22730381
- Plekha3: (TS28, knock-in reporter) PMID:24194600
- Spire1: (TS28, northern) PMID:20723621
- Kdr: (TS28, western) PMID:41015105; (TS20, knock-in reporter) PMID:20848132; 1 more
- Zic4: (TS23, RNA in situ)
- Diaph3: (TS28, knock-in reporter) PMID:24194600; (TS28, RT-PCR) PMID:26272686
- Htra2: (TS28, knock-in reporter) PMID:24194600
- Camk2g: (TS23, RNA in situ)
- Dnai1: (TS28, western) PMID:24421334
- H1f6: (TS28, RT-PCR) PMID:26248850
- Spry3: (TS28, northern) PMID:10498682
- Vopp1 (vesicular, overexpressed in cancer, prosurvival protein 1): (TS28, knock-in reporter) PMID:24194600
- Drap1: (TS23, RNA in situ)
- Brms1: (TS28, knock-in reporter) PMID:24194600
- Ppp1r3b (protein phosphatase 1, regulatory subunit 3B): (TS28, northern) PMID:16949035
- Tardbp: (TS28, knock-in reporter) PMID:24194600; (TS28, knock-in reporter) PMID:20040602; 3 more
- Vps39: (TS28, northern) PMID:20961651; (TS28, knock-in reporter) PMID:24194600; 1 more

Identifier: EMAPA:17972
Parent terms: is a gonad; is a organ; is a male reproductive gland or organ; part of male reproductive system
Child terms with annotated genes: mediastinum testis (3); rete testis (27); seminiferous cord (806); interstitium of the testis (307); tunica albuginea of testis (18); primary sex cord (928); developing vasculature of testis (56); vasculature of testis (26); seminiferous tubule (775); testis cortical region (7); testis medullary region (6); testis mesenchyme (48); testis epithelium (83)
